membrane depolarization during action potential
Mus musculus, Gene Ontology annotations

The process in which membrane potential changes in the depolarizing direction from the negative resting potential towards the positive membrane potential that will be the peak of the action potential.

Identifier: GO:0086010
Parent terms: is a membrane depolarization; part of action potential
Child terms with annotated genes: membrane depolarization during cardiac muscle cell action potential (15)
Aspect: biological process
Evidence codes: IBA biological aspect of ancestor; IDA direct assay; IEA electronic annotation; IMP mutant phenotype; ISO sequence orthology; ISS sequence or structural similarity

Genes annotated directly (12):
- Scn2b (sodium channel, voltage-gated, type II, beta): involved in, IEA; ISO
- Scn10a (sodium channel, voltage-gated, type X, alpha): involved in, ISS; IBA; IEA; ISO
- Scn3b (sodium channel, voltage-gated, type III, beta): involved in, IEA; ISO
- Kcnh2 (potassium voltage-gated channel, subfamily H (eag-related), member 2): involved in, ISO
- Scn1a (sodium channel, voltage-gated, type I, alpha): involved in, IDA PMID:27281198; IBA; IEA; ISO
- Scn1b (sodium channel, voltage-gated, type I, beta): involved in, IEA; ISO
- Ywhah (tyrosine 3-monooxygenase/tryptophan 5-monooxygenase activation protein, eta polypeptide): involved in, IEA; ISO; ISS PMID:16728661
- Scn3a (sodium channel, voltage-gated, type III, alpha): involved in, IBA; IEA; ISO
- Scn11a (sodium channel, voltage-gated, type XI, alpha): involved in, IMP PMID:24036948; IBA; ISO; IEA
- Scn9a (sodium channel, voltage-gated, type IX, alpha): involved in, IBA; IEA; ISO
- Scn8a (sodium channel, voltage-gated, type VIII, alpha): involved in, IBA; ISO
- Scn5a (sodium channel, voltage-gated, type V, alpha): involved in, IBA; IEA; ISO

Genes annotated directly: involved in, IBA (5):
Cacna1i, Cacna1g, Cacna1h, Scn2a, Scn4a

Further genes annotated to more specific terms (10):
Sptbn4, Hcn4, Trpm4, Cacna2d1, Cacna1d, Cacna1c, Scn4b, Ank3, Camk2d, Cacnb2
